Organism: Dictyostelium discoideum
Source: Gene Ontology annotations
Aspect: cellular component
Evidence codes: IBA biological aspect of ancestor; IEA electronic annotation

Genes annotated directly: part of, IEA; IBA (6):
pigS, DDB_G0281323, DDB_G0287287, DDB_G0282011, pigT, pigK

GO term: GPI-anchor transamidase complex
An enzyme complex which in humans and yeast consists of at least five proteins; for example, the complex contains GAA1, GPI8, PIG-S, PIG-U, and PIG-T in human, and Gaa1p, Gab1p, Gpi8p, Gpi16p, and Gpi17p in yeast. Catalyzes the posttranslational attachment of the carboxy-terminus of a precursor protein to a GPI-anchor.
Identifier: GO:0042765
Synonyms: GPIT complex
Parent terms: is a caspase complex; is a membrane protein complex; is a endoplasmic reticulum protein-containing complex; is a transferase complex; part of endoplasmic reticulum membrane
